autophagosome assembly
Xenopus laevis, Gene Ontology annotations

The formation of a double membrane-bounded structure, the autophagosome, that occurs when a specialized membrane sac, called the isolation membrane, starts to enclose a portion of the cytoplasm.

Identifier: GO:0000045
Synonyms: autophagic vacuole assembly; autophagosome biosynthesis; autophagosome formation
Parent terms: is a organelle assembly; is a autophagosome organization
Child terms with annotated genes: protein localization to phagophore assembly site (4)
Aspect: biological process
Evidence codes: IEA electronic annotation; ISS sequence or structural similarity

Genes annotated directly: acts upstream of or within, IEA (9):
atg12.S, atg13.L, atg13.S, atg16l1.L, atg16l1.S, atg5.L, pik3c3.L, rb1cc1.L, rb1cc1.S

Genes annotated directly: acts upstream of or within, ISS (6):
- atg3.S (autophagy related 3 S homeolog)
- tmem41b.L (transmembrane protein 41B L homeolog)
- wdr45.S (WD repeat domain 45 S homeolog)
- wdr45b.S (WD repeat domain 45B S homeolog)
- wipi1.S (WD repeat domain, phosphoinositide interacting 1 S homeolog)
- wipi2.L (WD repeat domain, phosphoinositide interacting 2 L homeolog)

Further genes annotated to more specific terms (2):
- atg4d.L (autophagy related 4D, cysteine peptidase L homeolog)
- wipi1.L (WD repeat domain, phosphoinositide interacting 1 L homeolog)
